Organism: Homo sapiens
Source: ChEA3 tissue library, fibroblast
Content: genes co-expressed with the factor in samples of this tissue

Co-expressed genes (300):
RHOB KLF6 JUN DUSP1 JUND CSRNP1 MIDN TGFB1 ZFP36 CCN1 SOCS3 PPP1R15A ID1 IRS2 METRNL PPDPF JUNB CUEDC1 IER5L SMAD7 CITED2 FOSB IER2 BCAR1 SSTR1
CDC42EP1 CEBPB MYADM NCOR2 AMOTL2 PPP1R18 IER5 ZFP36L1 MICALL1 PRRX2 DMWD ID3 SERTAD2 ZFPM1 TAFA5 SKI ATP10A MEF2D SMTN SYDE1 FOSL2 ZNF865 KLF16 RUNX1 LOXL1
ADAMTS2 GADD45B ZBTB7A ABHD17A SORBS3 MARVELD1 WTIP JDP2 NR4A1 TNRC18 C11orf96 HIC1 SCARF2 BGN VASN CMIP RP11-253M7.3 WIZ BRD4 DAPK3 ERF SAMD11P1 MAP2K3 RIPOR1 TFAP2A
CCDC92 COL1A1 BCL9L CACNA1C GAS2L1 EPN1 CCDC71L ARHGAP23 MED15 RIN3 BRI3 ITPRIP GLIS2 SSC5D PACS1 CSNK1D PTMS RP11-346C16.2 ARHGDIA KB-1589B1.4 TNS1 NPAS1 INF2 CTDNEP1 OR1L8
PPP1R26P1 TBC1D10B LMF2 MNT RPL28 MGAT1 KLHL21 MARCHF4 NFIC MYO9B HSPB1 LRFN3 AP5B1 MAP7D1 AEBP1 CYB5R3 ATOH8 MBD2 LATS2 WIPF1 ABHD17AP3 OLFML2B MGRN1 CEBPD ZYX
MAP3K3 PER1 TRIM8 DLGAP4 ADAM12 IRX5 MRTFA BCL6 COL5A3 RP11-192H23.4 GNA11 MT-ND5 BAG3 IL3 ADAMTS1 ZDHHC8 CERCAM MYPOP ZNF628 MXRA8 NFATC1 COL5A1 BICRA NUMBL FOXP4
RAB11FIP5 MYL9 SLC16A3 FMN2 IQSEC1 CHPF ELL AMDHD1 PIEZO1 PRKACA FOSL1 ISLR MYO1C EMP1 SLC66A2 MAFG SPHK1 PODNL1 C15orf40 EHD1 LMCD1 TICAM1 CYTH2 SCAF1 AP5Z1
MAP3K6 BBS5 NCKAP5L MAPKAPK2 TSPAN7 FBRS FBXL14 TBX3 FGFRL1 PXDC1 NPRL3 TESK1 CTIF SPOCD1 RCN3 VGLL4 SAMD4B FOXC2 TLNRD1 IRX2-DT CBARP SH3BP5L HCN2 KIRREL3 CYTH3
EMILIN2 SH3GL1 TIPARP HSPG2 CIC HOXC12 HSPB6 ATN1 CD248 LDLRAD2 PEAK1 KRT18P57 GNB2 TYRO3P MTND4P12 FURIN MPRIP PARVB NFIX PML CTDSP1 ZNF598 RARA IRX3 RASD1
CREBBP EGR3 ID4 BAHCC1 MMP13 ZMIZ1 GNAI2 KIFC3 ZNF777 GDNF NCOA6 RAB11B RASA4 HOXC6 FOS COL6A2 SLC1A4 PLXNA3 ABL2 RPS6KA4 BACE1 FOXD1 CIMAP1B MTCL2 ZFAND3
CCDC85B RELA CHSY3 EGR1 RUSC2 SCX UBALD1 NPLOC4 SERPINE1 METTL21A ST3GAL4 RIPK4 ELF4 IRX1 HSPA1A FZR1 BMP8B PROB1 CAVIN1 SETD1B UBTFL8 RP11-567G24.1 MED25 ATF3 PCDHGC5
SIRPA TWIST2 ATOSB PCBP2 RP11-98J23.1 CRTC2 IRX2 AP2A2 SLC2A4RG ST3GAL2 PNRC1 RXRA SELP SLFNL1 FNDC1 SAMD1 LRRFIP2 BRD2 TRAPPC12 ZNF358 SACK1G POLR2A PLEKHO1 RPTOR TLN1

Transcription factor: KLF2 (KLF transcription factor 2)
